Organism: Streptococcus pyogenes
Source: iModulonDB, dataset modulome
Method: independent component analysis of an RNA expression compendium
Expression variance explained: 0.09%

Member genes:
- ssb_2 (SP5448_00685): single-stranded DNA-binding protein [Replication, recombination and repair]
- ulaD (SP5448_00930): 3-keto-L-gulonate-6-phosphate decarboxylase [Carbohydrate transport and metabolism]
- SP5448_01000: transposase [Replication, recombination and repair]
- SP5448_02315: hypothetical protein [Function unknown]
- SP5448_02540: PTS galactose transporter subunit IIA [Carbohydrate transport and metabolism]
- SP5448_03530: excisionase [Function unknown]
- SP5448_03720: hypothetical protein [Function unknown]
- SP5448_04635: hypothetical protein [Function unknown]
- radC (SP5448_05390): hypothetical protein [Amino acid transport and metabolism]
- SP5448_05580: methyltransferase [Replication, recombination and repair]
- thiF (SP5448_08650): hypothetical protein [Coenzyme transport and metabolism]

iModulon: Transport-2 iModulon
Category: Uncharacterized
